Organism: Homo sapiens
Source: ChEA3 tissue library, breast
Content: genes co-expressed with the factor in samples of this tissue

Co-expressed genes (300):
MCM2, TIMELESS, MCM7, LMNB1, CCNF, TROAP, SAPCD2, MCM4, PLK1, ESPL1, FOXM1, MCM6, KIF22, FANCI, PKMYT1, DCTPP1, TK1, RFC3, PRC1, RAD54L, CDK4, CDCA5, CENPO, E2F1, ASF1B,
STRA13, RMI2, CENPN, CDK2, UNG, HNRNPAB, TRAP1, CDC45, SAE1, GINS1, SUV39H1, HMGN2, DNAAF5, WDR5, RFWD3, IPO4, RFC2, RACGAP1, MCM3, MRPS34, DCLRE1B, ZWINT, NHP2, MTFP1, ALYREF,
INCENP, FEN1, PPP1CA, RCC1, LIG1, SPAG5, TICRR, UHRF1, TUBA1B, PSRC1, GPRIN1, H2AX, TPX2, RRM2, SACK1D, MCRS1, PRELID1, STIP1, MRPL9, TEAD4, POP7, POLA2, PRIM1, MRPS2, MRM2,
HSD17B10, NCAPG2, DYNC2I2, CCNB2, POLE3, MTHFD1, CDT1, TEDC2, E2F8, FANCG, AIFM1, ADISSP, ZDHHC12, AHSA1, MAZ, PSMC3, KIF20A, HDGF, NCAPH, TIGD3, AURKA, NDUFB10, KIF23, HOXC13, CENPA,
TOPBP1, NEMP1, FANCA, PCNA, MRPL28, DARS2, CCT3, YDJC, SKA3, HMCES, POLD2, SLC25A10, TUBG1, GNPNAT1, MDH2, RAD54B, KIF4A, DNMT3B, CBX2, IL17D, LAGE3, SF3B4, COA4, TMEM106C, PUF60,
RPS2, C11orf98, BCL2L12, MASTL, NACC1, GLE1, NUP210, KPNA2, ATIC, SF3B3, DDX49, MRPL12, CENPH, H2AZ1, DPP3, BANF1, CDCA3, UQCC4, U2AF2, ARPC1A, KIFC1, CDC25A, TOR3A, AHCY, CS,
AC004381.6, DDX23, ENOPH1, SNRNP25, TMEM177, ATP5F1B, PPM1G, SLC25A5, BLM, DOLPP1, PRPF19, TMPO, EIF3B, KNSTRN, FASTKD4, PA2G4, UBR7, TUFM, SEPHS1, ZBTB12, CERS1, HMBS, SLC25A39, TIMCC, UBE2T,
DNAJA3, TACO1, USP39, CDCA8, UBE2C, HASPIN, MRPS16, XRCC6, E2F2, PRMT6, TMEM97, LYSET, ISOC2, RRS1, IRAK1, RNASEH2A, CCNB1, PLK4, SLC25A15, ZNF48, GINS2, SRSF9, FNDC10, DBF4, POLQ,
CLN6, HMGB3, FANCD2, JPT2, AURKB, TTF2, RUSC1, KARS1, ATP23, BUB1B, CKS1B, DEPDC1B, PSMD4, DHX9, NUDT8, MANEAL, ATAD2, CHCHD3, SMARCB1, SPINDOC, CCT7, SNRPA, RCC2, PAFAH1B3, POLA1,
RUMY2, MRPL37, BRI3BP, PTGES3, NTHL1, CHCHD4, TTK, MSH2, PABIR2, CYC1, SNRPA1, GMPS, ARHGAP11A, RFC4, B4GALNT1, ZNF511, EIPR1, EEF2KMT, NDUFB11, SRSF1, ORC1, METTL1, DDX28, WDR62, G6PD,
ERH, USP10, RBBP7, OIP5, PRADC1, BOLA2B, KIF11, CHCHD2, IMP4, PGAM5, MRPS7, ZNF367, PSMC4, TRAIP, TAF11, TOMM40, NELFCD, DSCC1, RUMY4, SAC3D1, AIMP2, RAN, FIGNL1, HSPD1, PSMB4,
RITA1, BOLA1, NIF3L1, PTBP1, NCAPD3, TSFM, KREMEN2, TMEM52, ZBTB2, UFSP1, UCK1, RNF26, CDKN3, PIMREG, DTYMK, RAB1B, COX8A, HMGN1, MIS18A, LAPTM4B, NSD2, FANCC, TMEM183A, MAIP1, SUMO3

Transcription factor: MYBL2 (MYB proto-oncogene like 2)
